saccharopine dehydrogenase (NAD+, L-lysine-forming) activity
Aspergillus nidulans FGSC A4, Gene Ontology annotations

Catalysis of the reaction: L-saccharopine + H2O + NAD+ = 2-oxoglutarate + L-lysine + H+ + NADH.

Identifier: GO:0004754
Parent terms: is a saccharopine dehydrogenase activity
Aspect: molecular function
Evidence codes: IEA electronic annotation; ISS sequence or structural similarity

Genes annotated directly (1):
- lysA: enables, IEA; ISS; ISS PMID:12589472
